iModulon: AmrZ iModulon
Species: Pseudomonas aeruginosa PAO1
Database: iModulonDB, dataset precise411
Regulator: RsmA or AmrZ
Function: Exopolysaccharide biosynthesis
Category: Structural Components
Overlap with the known regulon: precision 28%, recall 58%
Method: independent component analysis of an RNA expression compendium
Expression variance explained: 0.36%

Member genes:
- plcB (PA0026): phospholipase C
- PA0027: hypothetical protein [Post-translational modification, protein turnover,and chaperones]
- PA0028: hypothetical protein
- PA0169: hypothetical protein [Signal transduction mechanisms]
- PA0170: hypothetical protein [Function unknown]
- PA0171: hypothetical protein
- PA0172: hypothetical protein [Transcription]
- PA0359: hypothetical protein [Function unknown]
- PA0391: hypothetical protein [Function unknown]
- pilU (PA0396): twitching motility protein PilU [Cell motility]
- PA0602: ABC transporter [Amino acid transport and metabolism]
- PA0951a: hypothetical protein
- PA0952: hypothetical protein
- pslA (PA2231): biofilm formation protein PslA [Cell wall/membrane/envelope biogenesis]
- pslB (PA2232): biofilm formation protein PslB [Carbohydrate transport and metabolism]
- pslC (PA2233): biofilm formation protein PslC [Function unknown]
- pslD (PA2234): biofilm formation protein PslD [Cell wall/membrane/envelope biogenesis]
- pslE (PA2235): biofilm formation protein PslE [Cell cycle control, cell division, chromosome partitioning]
- pslF (PA2236): biofilm formation protein PslF [Cell wall/membrane/envelope biogenesis]
- pslG (PA2237): biofilm formation protein PslG [Carbohydrate transport and metabolism]
- pslH (PA2238): biofilm formation protein PslH [Cell wall/membrane/envelope biogenesis]
- pslI (PA2239): biofilm formation protein PslI [Cell wall/membrane/envelope biogenesis]
- pslJ (PA2240): biofilm formation protein PslJ [Cell wall/membrane/envelope biogenesis]
- pslK (PA2241): biofilm formation protein PslL [Function unknown]
- pslL (PA2242): hypothetical protein [Carbohydrate transport and metabolism]
- PA2436: hypothetical protein
- PA2440: hypothetical protein [Carbohydrate transport and metabolism]
- PA2441: hypothetical protein
- PA2560: hypothetical protein
- PA2761: hypothetical protein
- pelE (PA3060): pellicle/biofilm biosynthesis protein PelE [Energy production and conversion]
- pelC (PA3062): pellicle/biofilm biosynthesis outer membrane protein PelC [Function unknown]
- pelB (PA3063): pellicle/biofilm biosynthesis protein PelB [Function unknown]
- pelA (PA3064): hypothetical protein [Function unknown]
- PA3091: hypothetical protein [Amino acid transport and metabolism]
- truA (PA3114): tRNA pseudouridine synthase A [Translation, ribosomal structure and biogenesis]
- fimV (PA3115): motility protein FimV [Cell motility]
- PA3116: aspartate-semialdehyde dehydrogenase [Amino acid transport and metabolism]
- PA3762: hypothetical protein [Function unknown]
- PA3865a: hypothetical protein
- pctC (PA4307): chemotactic transducer PctC [Cell motility]
- PA4523: hypothetical protein [Function unknown]
- pilA (PA4525): type 4 fimbrial protein PilA [Cell motility]
- pilD (PA4528): type 4 prepilin peptidase PilD [Cell motility]
- pilX (PA4553): type 4 fimbrial biogenesis protein PilX [Cell motility]
- PA4616: C4-dicarboxylate-binding protein [Carbohydrate transport and metabolism]
- PA4624: hypothetical protein [Intracellular trafficking, secretion, and vesicular transport]
- PA4625: hypothetical protein [Intracellular trafficking, secretion, and vesicular transport]
- PA4683: hypothetical protein
- cbpA (PA4704): cAMP-binding protein A [Signal transduction mechanisms]
- PA5033: hypothetical protein
- pilN (PA5043): type 4 fimbrial biogenesis protein PilN [Cell motility]
- pilM (PA5044): type 4 fimbrial biogenesis protein PilM [Cell motility]
- PA5139: hypothetical protein [Amino acid transport and metabolism]
